# increased thermal nociceptive threshold

Organism: Mus musculus
Source: Mouse Genome Informatics, Mammalian Phenotype annotations of single-gene genotypes

a greater than average point at which thermal pain sensation is first detectable

Genes whose perturbation gives this phenotype (109):
- Npepps (aminopeptidase puromycin sensitive): Npepps<goku>/Npepps<goku> PMID:10407043
- Dhtkd1 (dehydrogenase E1 and transketolase domain containing 1): Dhtkd1<tm1Zgwg>/Dhtkd1<tm1Zgwg> PMID:29661920; Dhtkd1<tm1Mmgu>/Dhtkd1<tm1Mmgu> PMID:32169121
- Mgll (monoglyceride lipase): Mgll<Gt(OST113734)Lex>/Mgll<Gt(OST113734)Lex> PMID:20729846
- Trpc6 (transient receptor potential cation channel, subfamily C, member 6): Trpc6<tm1Dgen>/Trpc6<tm1Dgen>
- Scn9a (sodium channel, voltage-gated, type IX, alpha): Scn9a<tm1Dgen>/Scn9a<tm1Dgen> PMID:25188265
- Slc6a2 (solute carrier family 6 (neurotransmitter transporter, noradrenalin), member 2): Slc6a2<tm1Mca>/Slc6a2<tm1Mca> PMID:11124980
- Trpm3 (transient receptor potential cation channel, subfamily M, member 3): Trpm3<tm1Lex>/Trpm3<tm1Lex> PMID:21555074
- Cdk5r1 (cyclin dependent kinase 5, regulatory subunit 1): Cdk5r1<tm1Ohsh>/Cdk5r1<tm1Ohsh> PMID:16407116
- Zfp106 (zinc finger protein 106): Zfp106<tm1a(KOMP)Wtsi>/Zfp106<tm1a(KOMP)Wtsi>
- Nfkb1 (nuclear factor of kappa light polypeptide gene enhancer in B cells 1, p105): Nfkb1<tm1a(KOMP)Wtsi>/Nfkb1<tm1a(KOMP)Wtsi>
- Rapgefl1 (Rap guanine nucleotide exchange factor (GEF)-like 1): Rapgefl1<tm1a(KOMP)Wtsi>/Rapgefl1<tm1a(KOMP)Wtsi>
- Grm5 (glutamate receptor, metabotropic 5): Grm5<tm1Dgen>/Grm5<tm1Dgen>
- Tlr4 (toll-like receptor 4): Tlr4<Lps-d>/Tlr4<Lps-d> PMID:15809417; Tlr4<lps-del>/Tlr4<lps-del> PMID:15809417
- Rars1 (arginyl-tRNA synthetase 1): Rars1<tm1a(EUCOMM)Wtsi>/Rars1<+>
- Ptprz1 (protein tyrosine phosphatase receptor type Z, polypeptide 1): Ptprz1<tm1Vlcg>/Ptprz1<tm1Vlcg> PMID:19428613
- Hoxd1 (homeobox D1): Hoxd1<tm1Mrc>/Hoxd1<tm1Mrc> PMID:21151121
- Atp1a3 (ATPase, Na+/K+ transporting, alpha 3 polypeptide): Atp1a3<tm1Ute>/Atp1a3<+> PMID:25523819
- tmgc38: tmgc38/tmgc38 PMID:17629744
- Trpv4 (transient receptor potential cation channel, subfamily V, member 4): Trpv4<tm1Rck>/Trpv4<tm1Rck> PMID:23929777
- Git2 (GIT ArfGAP 2): Git2<Gt(XG510)Byg>/Git2<Gt(XG510)Byg> PMID:23870131
- Mrgprd (MAS-related GPR, member D): Mrgprd<tm1.1(cre)And>/Mrgprd<tm1.1(cre)And> PMID:19571152; Mrgprd<tm1Mjz>/Mrgprd<tm1Mjz> PMID:19571152
- Hmgn3 (high mobility group nucleosomal binding domain 3): Hmgn3<tm1.2Mbus>/Hmgn3<tm1.2Mbus> PMID:23620591
- Arid1b (AT-rich interaction domain 1B): Arid1b<em1Iha>/Arid1b<+> PMID:28867767
- Sod1 (superoxide dismutase 1, soluble): Sod1<m1H>/Sod1<m1H> PMID:25468678
- Smc6 (structural maintenance of chromosomes 6): Smc6<tm1.1Arln>/Smc6<tm1.1Arln> PMID:23518413
- Tmprss9 (transmembrane protease, serine 9): Tmprss9<tm1.3Hzo>/Tmprss9<tm1.3Hzo> PMID:31943016
- Gbx1 (gastrulation brain homeobox 1): Gbx1<tm1Mrh>/Gbx1<tm1Mrh> PMID:24010020
- Pcsk2 (proprotein convertase subtilisin/kexin type 2): Pcsk2<tm1Dfs>/Pcsk2<tm1Dfs> PMID:16905251
- Mcph1 (microcephaly, primary autosomal recessive 1): Mcph1<tm1a(EUCOMM)Wtsi>/Mcph1<tm1a(EUCOMM)Wtsi>
- Hdc (histidine decarboxylase): Hdc<tm1Nagy>/Hdc<tm1Nagy> PMID:16212954
- Hpcal4 (hippocalcin-like 4): Hpcal4<tm1(KOMP)Vlcg>/Hpcal4<tm1(KOMP)Vlcg> PMID:32015563
- Kmt5b (lysine methyltransferase 5B): Kmt5b<tm1a(KOMP)Wtsi>/Kmt5b<tm1a(KOMP)Wtsi>
- Faah (fatty acid amide hydrolase): Faah<tm1Crv>/Faah<tm1Crv> PMID:11470906
- Gria3 (glutamate receptor, ionotropic, AMPA3 (alpha 3)): Gria3<tm1Dgen>/Y
- Rab18 (RAB18, member RAS oncogene family): Rab18<m1Hongc>/Rab18<m1Hongc> PMID:25779931
- Kcna6 (potassium voltage-gated channel, shaker-related, subfamily, member 6): Kcna6<tm1Lex>/Kcna6<tm1Lex>
- Drgx (dorsal root ganglia homeobox): Drgx<tm1And>/Drgx<tm1And> PMID:11498051
- Bambi (BMP and activin membrane-bound inhibitor): Bambi<tm1Mahu>/Bambi<tm1Mahu> PMID:20107078; Bambi<tm1Mahu>/Bambi<+> PMID:20107078
- Ntsr2 (neurotensin receptor 2): Ntsr2<tm1Hmno>/Ntsr2<tm1Hmno> PMID:14725975
- Grik5 (glutamate receptor, ionotropic, kainate 5 (gamma 2)): Grik5<tm1Dgen>/Grik5<tm1Dgen>
- Nav2 (neuron navigator 2): Nav2<Gt(OST125046)Lex>/Nav2<Gt(OST125046)Lex> PMID:15158073
- Whrn (whirlin): Whrn<tm1a(EUCOMM)Wtsi>/Whrn<tm1a(EUCOMM)Wtsi>
- Capn7 (calpain 7): Capn7<tm1Dgen>/Capn7<+>
- Lpar5 (lysophosphatidic acid receptor 5): Lpar5<tm1Zcv>/Lpar5<tm1Zcv> PMID:23039190
- Galr2 (galanin receptor 2): Galr2<tm1Dgen>/Galr2<tm1Dgen> PMID:16487144
- Rnf170 (ring finger protein 170): Rnf170<Gt(OST104375)Lex>/Rnf170<Gt(OST104375)Lex> PMID:26433933
- P2rx3 (purinergic receptor P2X, ligand-gated ion channel, 3): P2rx3<tm1Jwo>/P2rx3<tm1Jwo> PMID:11069182
- Slc33a1 (solute carrier family 33 (acetyl-CoA transporter), member 1): Slc33a1<tm1.1Lpu>/Slc33a1<+> PMID:24828632
- Ppm1f (protein phosphatase 1F (PP2C domain containing)): Ppm1f<tm1Dgen>/Ppm1f<+>
- Oprm1 (opioid receptor, mu 1): Oprm1<tm1Lex>/Oprm1<tm1Lex> PMID:21232580
- Ntrk1 (neurotrophic tyrosine kinase, receptor, type 1): Ntrk1<tm1Bbd>/Ntrk1<tm1Bbd> PMID:8145823
- Trpa1 (transient receptor potential cation channel, subfamily A, member 1): Trpa1<tm1Kykw>/Trpa1<tm1Kykw> PMID:16630838
- P2rx6 (purinergic receptor P2X, ligand-gated ion channel, 6): P2rx6<tm1Dgen>/P2rx6<tm1Dgen>
- Gt(ROSA)26Sor (gene trap ROSA 26, Philippe Soriano): Gt(ROSA)26Sor<tm1(RNU6-RNAi:Trpv1)Thch>/Gt(ROSA)26Sor<+> PMID:18249134
- Tafa1 (TAFA chemokine like family member 1): Tafa1<tm1(KOMP)Vlcg>/Tafa1<tm1(KOMP)Vlcg> PMID:31689372
- Ngf (nerve growth factor): Ngf<tm1(NGF*)Cat>/Ngf<+> PMID:31685654
- Il10 (interleukin 10): Il10<tm1Cgn>/Il10<tm1Cgn> PMID:12799032
- Atpsckmt (ATP synthase C subunit lysine N-methyltransferase): Atpsckmt<em1(IMPC)J>/Atpsckmt<+> PMID:37944527
- Kcnip3 (Kv channel interacting protein 3, calsenilin): Kcnip3<tm1Pngr>/Kcnip3<tm1Pngr> PMID:11792319
- Gpr3 (G-protein coupled receptor 3): Gpr3<tm1Dgen>/Gpr3<tm1Dgen>
- Uchl1 (ubiquitin carboxy-terminal hydrolase L1): Uchl1<tm1Dgen>/Uchl1<tm1Dgen>
- Gria4 (glutamate receptor, ionotropic, AMPA4 (alpha 4)): Gria4<tm1Dgen>/Gria4<tm1Dgen>
- Cnr1 (cannabinoid receptor 1): Cnr1<tm1Zim>/Cnr1<tm1Zim> PMID:10318961
- Cdca8 (cell division cycle associated 8): Cdca8<tm1a(KOMP)Wtsi>/Cdca8<+>
- Trpv1 (transient receptor potential cation channel, subfamily V, member 1): Trpv1<tm1Jul>/Trpv1<tm1Jul> PMID:10764638; Trpv1<tm1Jul>/Trpv1<tm1Jul> PMID:15128844
- Htr7 (5-hydroxytryptamine (serotonin) receptor 7): Htr7<tm1Dgen>/Htr7<tm1Dgen>
- Slc12a5 (solute carrier family 12, member 5): Slc12a5<tm1Hsav>/Slc12a5<tm2Hsav> PMID:15813942
- 9430015G10Rik (RIKEN cDNA 9430015G10 gene): 9430015G10Rik<tm1Lex>/9430015G10Rik<tm1Lex>
- Hdac4 (histone deacetylase 4): Hdac4<Gt(OST361114)Lex>/Hdac4<Gt(OST361114)Lex> PMID:19672313
- Ctsc (cathepsin C): Ctsc<tm1Dgen>/Ctsc<tm1Dgen>
- Trpv3 (transient receptor potential cation channel, subfamily V, member 3): Trpv3<tm1Apat>/Trpv3<tm1Apat> PMID:15746429
- Retreg1 (reticulophagy regulator 1): Retreg1<tm1.1Cahb>/Retreg1<tm1.1Cahb> PMID:26040720
- Htr1f (5-hydroxytryptamine (serotonin) receptor 1F): Htr1f<tm1Dgen>/Htr1f<tm1Dgen>
- Prkar1b (protein kinase, cAMP dependent regulatory, type I beta): Prkar1b<tm1Gsm>/Prkar1b<tm1Gsm> PMID:9295392
- Frzb (frizzled-related protein): Frzb<tm1Dgen>/Frzb<tm1Dgen>
- Lgals1 (lectin, galactose binding, soluble 1): Lgals1<tm1Rob>/Lgals1<tm1Rob> PMID:15733626
- Gpr82 (G protein-coupled receptor 82): Gpr82<tm1Shbg>/Gpr82<tm1Shbg> PMID:22216272; Gpr82<tm1Shbg>/Y PMID:22216272
- Cacna2d3 (calcium channel, voltage-dependent, alpha2/delta subunit 3): Cacna2d3<tm1Pngr>/Cacna2d3<tm1Pngr> PMID:21074052
- Clcn6 (chloride channel, voltage-sensitive 6): Clcn6<tm1Tjj>/Clcn6<tm1Tjj> PMID:16950870
- Tpp1 (tripeptidyl peptidase I): Tpp1<tm1Dgen>/Tpp1<tm1Dgen>
- Lxn (latexin): Lxn<tm1Yari>/Lxn<tm1Yari> PMID:16469302
- Adora2a (adenosine A2a receptor): Adora2a<tm1Map>/Adora2a<tm1Map> PMID:9262401
- Rac3 (Rac family small GTPase 3): Rac3<tm1Idc>/Rac3<tm1Idc> PMID:15964829
- Fxr2 (FMR1 autosomal homolog 2): Fxr2<tm1Cgr>/Fxr2<tm1Cgr> PMID:11875043
- Ighmbp2 (immunoglobulin mu DNA binding protein 2): Ighmbp2<em1Cx>/Ighmbp2<em1Cx> PMID:36413117
- Ptgs2 (prostaglandin-endoperoxide synthase 2): Ptgs2<tm1Unc>/Ptgs2<tm1Unc> PMID:16556900
- Hivep2 (human immunodeficiency virus type I enhancer binding protein 2): Hivep2<tm1Sis>/Hivep2<tm1Sis> PMID:23389689
- Ndn (necdin, MAGE family member): Ndn<tm1Ky>/Ndn<+> PMID:16049186
- Mecp2 (methyl CpG binding protein 2): Mecp2<tm1Bird>/Y PMID:18321864
- Fmr1 (fragile X messenger ribonucleoprotein 1): Fmr1<tm1Cgr>/Y PMID:25432536; Fmr1<tm1Rbd>/Y PMID:20011099
- Tecpr2 (tectonin beta-propeller repeat containing 2): Tecpr2<em1(IMPC)J>/Tecpr2<em1(IMPC)J>
- Vwa1 (von Willebrand factor A domain containing 1): Vwa1<tm1Jfba>/Vwa1<tm1Jfba> PMID:19279005
- Nf2 (neurofibromin 2): Nf2<tm2Gvn>/Nf2<tm2Gvn> PMID:23455610; Nf2<tm2Gvn>/Nf2<+> PMID:23455610
- Ucp2 (uncoupling protein 2 (mitochondrial, proton carrier)): Ucp2<Gt(S20-3G1)Sor>/Ucp2<Gt(S20-3G1)Sor> PMID:12147287
- Abcc4 (ATP-binding cassette, sub-family C member 4): Abcc4<Gt(RRC212)Byg>/Abcc4<Gt(RRC212)Byg> PMID:17959714
- Grk5 (G protein-coupled receptor kinase 5): Grk5<tm1Dgen>/Grk5<tm1Dgen>
- Ireb2 (iron responsive element binding protein 2): Ireb2<tm1.1Eal>/Ireb2<tm1.1Eal> PMID:24896637
- Hoxb8 (homeobox B8): Hoxb8<tm1.1Mrc>/Hoxb8<tm1.1Mrc> PMID:20510925
- Ptgs1 (prostaglandin-endoperoxide synthase 1): Ptgs1<tm1Unc>/Ptgs1<tm1Unc> PMID:16556900
- Chd7 (chromodomain helicase DNA binding protein 7): Chd7<Whi>/Chd7<+> PMID:36232804
- Prlhr (prolactin releasing hormone receptor): Prlhr<tm1Map>/Prlhr<tm1Map> PMID:16299503
- Cacna1b (calcium channel, voltage-dependent, N type, alpha 1B subunit): Cacna1b<tm1Ksw>/Cacna1b<tm1Ksw> PMID:11496122; Cacna1b<tm1Hssh>/Cacna1b<tm1Hssh> PMID:11520183
- Trpm8 (transient receptor potential cation channel, subfamily M, member 8): Trpm8<tm1Jul>/Trpm8<tm1Jul> PMID:17538622; Trpm8<tm1Lex>/Trpm8<tm1Lex> PMID:17481392; Trpm8<tm1Apat>/Trpm8<tm1Apat> PMID:17481391
- Marveld1 (MARVEL (membrane-associating) domain containing 1): Marveld1<tm1.2Liy>/Marveld1<tm1.2Liy> PMID:30250269
- Prokr1 (prokineticin receptor 1): Prokr1<tm1Lex>/Prokr1<tm1Lex> PMID:16793879
- Lep (leptin): Lep<ob>/Lep<ob> PMID:17130477
- Nmur2 (neuromedin U receptor 2): Nmur2<m1Hzg>/Nmur2<m1Hzg> PMID:17030627; Nmur2<tm1Rtor>/Nmur2<tm1Rtor> PMID:17379411
- Pirt (phosphoinositide-interacting regulator of transient receptor potential channels): Pirt<tm1Xzd>/Pirt<tm1Xzd> PMID:18455988
- Elp1 (elongator complex protein 1): Elp1<tm1.2Id>/Elp1<tm1.2Id> PMID:22922231; Elp1<tm1.1Id>/Elp1<tm1.2Id> PMID:22922231

Identifier: MP:0001973
Synonyms: decreased thermal nociception; prolonged latency in hot plate test; thermal hypoalgesia
Parent terms: is a abnormal thermal nociception; is a hypoalgesia
